Organism: Homo sapiens
Source: MSigDB 2026.2.Hs, Human Phenotype Ontology

Members (16):
IL11RA, BPTF, SETBP1, FLT3LG, POU3F4, STAG2, COL1A2, COL1A1, RAD21, NOG, GDF6, ENPP1, FOXL1, ABCC6, SMARCA4, PSMD12

Gene list: HP_ABNORMAL_STAPES_MORPHOLOGY
Abnormal stapes morphology. An abnormality of the stapes, a stirrup-shaped ossicle in the middle ear. [https://orcid.org/0000-0002-0736-9199]
Exact source: HP:0008628
